# NONHSAG026007

Organism: Homo sapiens
Source: miEAA, NPInter mature

microRNAs (4):
- hsa-miR-140-3p
- hsa-miR-218-1-3p
- hsa-miR-219a-5p
- hsa-miR-4782-5p
